microRNA set: gap junction-mediated intercellular transport (GO:1990349)
Species: Homo sapiens
Database: miEAA, GO Annotations indirect mature

microRNAs (8):
- hsa-miR-1245b-5p
- hsa-miR-1295a
- hsa-miR-149-5p
- hsa-miR-193b-3p
- hsa-miR-3142
- hsa-miR-335-5p
- hsa-miR-4524b-3p
- hsa-miR-5704
